Organism: Mus musculus
Source: RegNetwork

Targets (930):
A930004D18Rik, Abca1, Abcb9, Abhd17b, Abl2, Acot11, Acvr1, Acvr1c, Acvr2a, Adam10, Adam19, Adam22, Adamts10, Adamts5, Adamts6, Adcy2, Adcy3, Adcy6, Adcyap1r1, Adgrg6, Adora2b, Aff3, Aff4, Agap1, Agr2,
AI118078, AI467606, AI593442, Aifm3, Ak2, Ak4, Aldh1l2, Amd1, Amd2, Amer2, Amigo1, Amot, Ank1, Ankrd29, Ankrd35, Ankrd40, Anks1, Ap2a1, Aplnr, Aqp11, Arfgef1, Arhgap1, Arhgap12, Arhgap21, Arhgap23,
Arhgap27, Arhgap44, Arhgef11, Arhgef6, Arid1b, Arid2, Arid4b, Arl8b, Arpp21, Arrdc2, Arrdc4, Asph, Atl2, Atl3, Atp8a1, Atp9a, Atxn10, Atxn7l3, Aurka, Axin1, AY512931, B2m, B3galt1, B3gnt7, Bag2,
Bahd1, Baz2b, Bbs9, BC030336, BC057022, BC057079, Bcan, Bcl11a, Bcl3, Bcorl1, Bend3, Bex3, Bgn, Bmi1, Bptf, Brpf3, Brsk2, Btg2, Bub1b, C330024D21Rik, Ca10, Ca12, Ca7, Cables2, Cabp1,
Calm1, Camk1d, Camta1, Canx, Capza1, Casc3, Cblif, Cbx5, Ccdc136, Ccdc47, Ccdc50, Ccdc71, Ccdc88a, Ccdc92, Ccn4, Ccng1, Ccnj, Ccnk, Ccny, Cct3, Cct5, Cd2ap, Cd320, Cd34, Cd47,
Cdc14b, Cdc42, Cdc6, Cdh11, Cdip1, Cdk18, Cds1, Cecr2, Cep70, Chd6, Chst1, Chst12, Chtf8, Cib1, Cited2, Ckap4, Clcn3, Clic4, Clmp, Clock, Clpp, Cnot1, Cnr1, Col11a2, Col27a1,
Col4a6, Colgalt2, Coro1c, Cpd, Cpeb3, Creb1, Crebrf, Csdc2, Csf1, Csrnp1, Ctc1, Ctdsp2, Ctdspl, Ctdspl2, Cth, Ctnnd2, Ctr9, Cxadr, Cxcl13, Cyp39a1, D430041D05Rik, D5Ertd579e, D730002M21Rik, Dapk2, Dazap2,
Dcaf12l2, Dcaf7, Dcc, Dcp1a, Dcp2, Dcun1d1, Dcun1d4, Dcx, Ddah1, Ddx6, Dennd1b, Dffa, Dipk1a, Diras1, Diras2, Dkk2, Dlg2, Dlgap3, Dlk1, Dll4, Dmtn, Dnajb12, Dnajc13, Dnajc27, Dnase2b,
Dnmt1, Dot1l, Dpy19l3, Dtna, Dtx4, Dut, Dvl2, Dym, Dzip1, E2f3, E2f7, E4f1, Ebf3, Ebf4, Ece1, Ece2, Ech1, Edar, Edem3, Edn3, Ednra, Edrf1, Eeig1, Efemp1, Efr3a,
Ehd3, Ehf, Eif2s2, Eif3b, Eif4e1b, Elapor1, Elfn2, Ell2, Elovl1, Elovl4, Elovl6, Eml1, Epb41, Epb41l1, Epb41l4a, Ephb2, Eps8l1, Erc2, Erlec1, Erlin2, Evi5, Eya1, Eya4, F13a1, F5,
Fads1, Fam120c, Fam177a, Fam184a, Fam193b, Fam78a, Far1, Fat3, Fbh1, Fbln2, Fbrsl1, Fbxl14, Fbxl18, Fbxl20, Fbxo33, Fbxw7, Fgd6, Flrt2, Flrt3, Fndc4, Fntb, Foxb1, Foxo1, Foxo4, Foxp2,
Foxq1, Frmd4a, Fryl, Fstl3, Fubp1, Fubp3, Furin, Fut9, Fxr2, Fyb1, Fzd7, Gab1, Gabbr1, Gabra6, Gad1, Gad2, Galnt14, Galnt3, Galnt7, Gata2, Gatad2a, Gcc1, Gcc2, Gclm, Gemin6,
Gfpt1, Gfpt2, Gjd2, Gldc, Glipr2, Gltp, Gm5431, Gm5447, Gna13, Gnb2, Gng12, Gnpat, Gnpnat1, Gns, Gosr2, Gpam, Gpd2, Gpr149, Greb1l, Gria1, Gria3, Grk5, Gsk3b, Gstcd, Gtf2a2,
Gys1, H3f3b, Hadha, Hao1, Hapln1, Has3, Hbegf, Hdgfl2, Hdgfl3, Hectd1, Hic1, Hip1, Hivep1, Hlx, Hmgb3, Hoxa10, Hoxa5, Hoxb8, Hycc1, Hycc2, Hyou1, Iffo2, Igfn1, Iglon5, Igsf3,
Ikbip, Ikbke, Ikzf1, Ikzf2, Ikzf5, Il6, Ildr2, Ing5, Ino80d, Inpp4b, Insc, Insm1, Insr, Irf4, Irs1, Isl1, Itch, Itga5, Itga7, Itpkc, Itsn1, Itsn2, Jag1, Jag2, Jchain,
Jdp2, Jmjd1c, Josd1, Kat7, Kbtbd2, Kbtbd8, Kcna1, Kcnab1, Kcnd3, Kcne4, Kcnk10, Kcnk2, Kctd4, Kdm7a, Kifap3, Kin, Klf4, Klhdc8a, Klhl18, Kmt2a, Kmt2c, Kpna3, Kpna6, Krt9, Lair1,
Lamc2, Larp4, Lbh, Lbp, Lcorl, Letmd1, Lifr, Limk1, Lin28a, Lin7a, Lmbr1l, Lmtk2, Lonrf1, Lox, Lpar6, Lrrc58, Lrrfip1, Lsm1, Ltbp1, Lypd3, Lzts3, Mab21l4, Macf1, Mad2l2, Madd,
Mafg, Mageb4, Mal2, Man2a1, Maneal, Map2k3, Map2k4, Map2k7, Map3k1, Map3k12, Map3k2, Map4k5, Mapk10, Mapk14, Mapk6, Mapk8ip3, Mapkapk3, Mapre2, Marchf8, Marcks, Matn3, Mbnl2, Mcf2l, Mcrip2, Mdfi,
Mdga1, Mdn1, Med1, Med12l, Med13, Med13l, Med14, Med23, Med8, Megf11, Melk, Met, Mettl14, Mfsd2a, Mgat1, Mief1, Mier2, Mier3, Mknk2, Mllt10, Mllt3, Mmd, Mmp16, Mnt, Mob1b,
Mospd3, Mphosph9, Mpp2, Mrpl9, Mrtfa, Msi2, Msl1, Msn, Mta3, Mtch1, Mtdh, Mtmr10, Mtmr12, Mtmr4, Mtss2, Mxi1, Myl12b, Myocd, Myt1, Naa15, Naa50, Nabp1, Nalf1, Nav2, Ncam1,
Ncan, Ncoa1, Ncoa5, Ncoa7, Ndst1, Ndufs4, Nedd4, Nek6, Neo1, Neto1, Neto2, Neurl1a, Neurl4, Neurod1, Neurod6, Nf1, Nfatc3, Nfia, Nfib, Nfx1, Ngdn, Ngfr, Ngp, Nhlh2, Nipal4,
Nkapl, Nktr, Nol4, Nova1, Npas3, Npepps, Nppa, Npr1, Npr2, Nptx1, Nptx2, Nr2c2ap, Nr5a2, Nrarp, Nrbf2, Nrep, Nrk, Nrp2, Nrxn1, Nsd1, Nxt2, Nyap2, Onecut2, Orc5, Osbpl2,
Paip2, Pakap, Pank1, Papola, Pappa, Pard6b, Pax9, Pcdh10, Pcdh8, Pcdh9, Pcm1, Pcnx1, Pde10a, Pde1a, Pde1b, Pde3a, Pde7b, Pde8b, Pdgfra, Pdhx, Pdia5, Pdpk1, Pds5b, Peak1, Peli1,
Peli2, Peli3, Pex11b, Pfkfb4, Pfkm, Pgm2, Phaf1, Phb1, Phf20, Phf6, Phlpp2, Pigk, Pik3r1, Pitpnm2, Pkia, Plagl1, Plagl2, Plcl2, Plet1, Plk2, Plpp3, Plppr1, Plxnc1, Plxnd1, Poglut1,
Pogz, Poldip3, Polr2h, Pom121, Pou4f2, Ppa1, Pparg, Ppfia2, Ppif, Ppig, Ppm1b, Ppm1e, Ppm1k, Ppme1, Ppp1cc, Ppp1r3d, Ppp1r9a, Ppp2r1b, Ppp2r2a, Ppp4c, Prdm16, Prickle2, Prkd1, Prkn, Prr3,
Prrg3, Ptbp2, Ptgdr, Ptgr3, Ptpn4, Ptpn5, Ptpn9, Ptprt, Pxmp2, Qki, R3hcc1l, Rab11fip1, Rab27a, Rad54l2, Rap1b, Rapgef2, Rara, Rasa2, Rasgef1b, Rbm33, Rcan1, Rcan2, Rell2, Reln, Reps1,
Rere, Ret, Retreg3, Rffl, Rfx2, Rgl2, Rgs6, Rgs8, Ripor2, Rlim, Rnd3, Rnf139, Rnf144a, Rnf38, Rngtt, Ro60, Rorb, Rpgrip1l, Rpn1, Rps6ka4, Rps6ka5, Rps6kb1, Rras, Rsbn1, Rsbn1l,
Rtkn, Runx1, Ruvbl2, Rxra, Rybp, Sall4, Samd10, Samd12, Samtor, Saraf, Sash1, Satb2, Scaf11, Scai, Scart2, Sdha, Sec24a, Sec24b, Sec61a1, Selenoi, Selenon, Sema6a, Sema6d, Sema7a, Septin12,
Sertad2, Set, Setd7, Sfmbt2, Sfrp1, Sgcb, Sgms1, Sgpp1, Sh2d3c, Sh3bgrl2, Sh3rf1, Sh3tc2, Shc4, Shisa6, Shoc2, Sipa1l3, Sirt1, Skap2, Skor1, Slc17a1, Slc1a2, Slc22a23, Slc24a2, Slc25a47, Slc34a1,
Slc35f1, Slc35f3, Slc38a4, Slc38a6, Slc39a11, Slc39a13, Slc6a1, Slc6a6, Slc7a11, Slc7a14, Slc8a1, Slc9a1, Slco5a1, Slitrk1, Slk, Smad9, Smap1, Smarca2, Smcr8, Smg1, Smg7, Smim20, Smr2, Smr3a, Snap25,
Sncaip, Snx12, Snx18, Socs6, Sos1, Sowaha, Sp1, Sp110, Sp2, Sp4, Spata2, Spry2, Sptbn4, Spty2d1, Srek1, Srgap2, Srl, Srp72, Srrd, Srsf1, Ss18, Ss18l1, St8sia4, Stag1, Steap3,
Stim2, Stimate, Stk24, Stk32a, Stk32b, Stk35, Stk38, Stk38l, Stk39, Stk40, Stmn2, Stox2, Strn4, Stx16, Stx1a, Suco, Suz12, Sv2a, Sybu, Syndig1, Syt1, Syt3, Syt4, Szrd1, Tab3,
Tacc1, Taf4, Tanc2, Tbc1d22b, Tbc1d9b, Tceanc2, Tcf4, Tcim, Tent4a, Tfam, Tgds, Tgfbr1, Tgfbr3, Thap11, Thop1, Thrb, Tia1, Tial1, Tlk2, Tlnrd1, Tlx2, Tmbim6, Tmcc1, Tmed5, Tmeff1,
Tmem132e, Tmem151b, Tmem170, Tmem229a, Tmem240, Tmem248, Tmem25, Tmem64, Tmem91, Tmem9b, Tmsb10, Tmtc2, Tmx1, Tnpo3, Tor1aip2, Traf3, Trappc8, Trem1, Trf, Tril, Trim66, Trim71, Trir, Trp53bp1, Tsc1,
Tspan7, Tspyl2, Tstd2, Ttc39a, Ttc39b, Ttn, Tub, Tusc3, Twf2, Txlng, Txndc12, Txnip, Ube2e2, Ube2e3, Ube2n, Ube2v1, Ube2w, Ube2z, Ube4a, Ubl3, Ubn2, Ubp1, Ubr1, Ubr5, Ugcg,
Ugt8a, Ulk1, Unc13c, Unkl, Upf1, Upf3b, Usf3, Usp42, Usp46, Usp49, Vangl1, Vav3, Vcan, Vegfc, Vezt, Vps4b, Vsir, Vwc2l, Washc4, Wasl, Wbp1l, Wdtc1, Wipf2, Wnk1, Wnt3a,
Wsb1, Wtap, Xirp2, Xpr1, Xrcc6, Ypel2, Ypel3, Ywhab, Zbtb34, Zbtb39, Zc3h12d, Zcchc24, Zeb1, Zfhx3, Zfhx4, Zfp106, Zfp24, Zfp36l1, Zfp36l2, Zfp385a, Zfp462, Zfp597, Zfp618, Zfp652, Zfp704,
Zfp827, Zfp952, Zhx1, Zkscan8, Zzz3

Regulator: mmu-miR-128-3p
